# AMINOHIPPURIC ACID

Organism: Homo sapiens
Source: Probes & Drugs

Targets (6):
- AMPC: biochemical pActivity 5.25
- HIF1A (hypoxia inducible factor 1 subunit alpha): biochemical pActivity 5.3
- KDM4E (lysine demethylase 4E): biochemical pActivity 4.5
- MAPT (microtubule associated protein tau): biochemical pActivity 4.53
- SLC22A6 (solute carrier family 22 member 6): cellular pActivity 5.14
- SLC22A8 (solute carrier family 22 member 8): inhibitor; cellular pActivity 4.71
